Compound: PD133379
Species: Homo sapiens
Database: Probes & Drugs

Targets (5):
- DRD1 (dopamine receptor D1): cellular pActivity 6.01
- DRD2 (dopamine receptor D2): cellular pActivity 7.39
- DRD3 (dopamine receptor D3): cellular pActivity 8.44
- DRD4 (dopamine receptor D4): cellular pActivity 7.24
- HTR2A (5-hydroxytryptamine receptor 2A): cellular pActivity 6.62
